Abnormal Heart Right Ventricle Morphology MP:0003920
Mus musculus, Enrichr library MGI Mammalian Phenotype Level 4 2024

Set type: genes associated with a phenotype
Resource: http://www.informatics.jax.org/

Genes (24):
- Zfpm2 (zinc finger protein, multitype 2)
- Ryr2 (ryanodine receptor 2, cardiac)
- Mapk7 (mitogen-activated protein kinase 7)
- Adgrl2 (adhesion G protein-coupled receptor L2)
- Timp4 (tissue inhibitor of metalloproteinase 4)
- Nkx2-5 (NK2 homeobox 5)
- Gata5 (GATA binding protein 5)
- Des (desmin)
- Pdlim3 (PDZ and LIM domain 3)
- Fbn1 (fibrillin 1)
- Srsf5 (serine and arginine-rich splicing factor 5)
- Hdac2 (histone deacetylase 2)
- Xirp2 (xin actin-binding repeat containing 2)
- Tdg (thymine DNA glycosylase)
- Hand2 (heart and neural crest derivatives expressed 2)
- Chd4 (chromodomain helicase DNA binding protein 4)
- Pdgfb (platelet derived growth factor subunit B)
- Ramp2 (receptor (calcitonin) activity modifying protein 2)
- Vcan (versican)
- Pla2g4a (phospholipase A2, group IVA (cytosolic, calcium-dependent))
- Actn2 (actinin alpha 2)
- Gja1 (gap junction protein, alpha 1)
- Baiap2 (brain-specific angiogenesis inhibitor 1-associated protein 2)
- Pip5k1c (phosphatidylinositol-4-phosphate 5-kinase, type 1 gamma)
